Transcription factor: ZNF773 (zinc finger protein 773)
Species: Homo sapiens
Database: ChEA3, ARCHS4 co-expression library
Content: the 300 genes whose expression follows the factor's most closely across public RNA-seq samples

Co-expressed genes (300):
CCDC122, HTN1, CFAP69, WTIP, CCDC125, FAM228B, SPATA6L, TIGD1, FBXO15, GADL1, INO80C, ACOT11, OLA1P3, TMEM212, INTU, ASPA, KIR3DX1, PCDHA4, CCDC169, ASB3, FAM221A, NXNL2, CLN5, ZNF670-ZNF695, TPH2,
SHISA9, KCNV1, MCF2L2, ADAM32, CA5A, ZNF419, IGFL4, ADAMTSL3, AKR1B15, TCF23, ZBTB8B, ZNF471, PKD1L2, WDPCP, AP4S1, GALR1, ZSCAN30, FRK, TCAF2, ZNF793, TEX9, TSLIG3C, LHFPL5, TRAPPC3L, TMC2,
TMEM182, EFCAB6, RPAP2, APOL4, ABCA9, FSIP2, SLC14A2, BCAS4, ZNF891, NPFFR1, EPPIN, MYLK3, U2AF2, CCDC30, CYP46A1, ZNF713, SPTLC3, FOXL2NB, HNRNPA1P54, EFCAB3, TTC7B, POU5F2, HTRA4, TRIM73, CYB5R5,
CYSLTR1, HCAR1, TOGARAM2, PPP5D1P, OR7D2, SLFN12L, ZNF774, ZNF519, ZNF382, GTF2IP7, DYNAP, HELB, FGF13, ZNF562, EFCAB12, TMEM105, B4GALNT2, KIAA1328, ZNF37A, RASEF, LDHAL6CP, MOGAT3, AMD1P4, ZNF37BP, STK33,
RDH16, CCDC90B, NACC1, HDGF, FBXO48, NUGGC, REXO1L1P, ODF2L, ASTN2, ATXN7L3, GLIPR1L2, HYKK, FAM227A, ALG11, RAD23B, DMAC2L, MIPOL1, ZDHHC15, ANKLE1, LRRC57, ZNF674, MTO1, NPAP1, WHAMMP3, MAS1,
CAPS2, CATSPERG, PCDHGA8, GPR137C, PATE4, ATP9B, ZNF273, INSL6, DELEC1, F2RL3, KCNB1, DRC8, HLA-L, SLC22A25, CA5B, GSTO2, TRAF7, STPG1, MORN3, UPF1, SRD5A1, TMEM266, CFAP92, POTEC, ZNF716,
ERVW-1, CRYBB2P1, APH1A, BAG6, PGBD4, GNB1, ZNF99, KCNE4, CHMP4B, GTF2IRD2, SLC25A45, NFE2L1, KIF6, HINFP, EIF4G1, MPV17L, KCNG4, ADGRD2, PRPF19, ZNF665, TMEM192, RILPL1, CCDC144A, KIAA2012, EYS,
GLB1L3, GRAMD4P3, NELFB, ARF3, LRRC74B, PLA2G4C, NOP9, ACBD7, CEP43, HTN3, GANAB, TPTE2P2, PRKCSH, LRRC59, ZNF383, SLC27A5, PCBD2, TLCD2, ZNF19, KCNJ5, OR11A1, ZNF568, TCEANC2, ZNF8, FAM120A,
ATP10B, GYG2P1, CAPNS1, PATL2, PRRC2A, SULT1B1, NOS1, ZNF556, PDE11A, ZNF675, DNM1P46, CYP27C1, SFXN2, PCDHB1, BLTP2, OPRM1, OPRD1, MINK1, CFAP221, PDZD7, TCTN1, P2RX5-TAX1BP3, ZNF26, MGAT4C, ZNF431,
PRDM5, INPPL1, HNRNPUL1, SZRD1, SHC4, ATP1A4, CDC42BPB, ZNF506, AKT1, MYORG, ZNF829, CENPB, AGO3, ZNF667, ISY1-RAB43, RAB35, FLII, PAAF1, HNRNPL, TBC1D32, C5AR2, FAM47E, TSPAN10, ZNF835, WFDC1,
PARP15, HSD17B2, METTL21A, ZNF442, PBX2, LINC02210, STK3, PXMP4, RPS6KA5, EEF2, PLEKHD1, SLC35E3, TMEM213, LASP1, GABPB2, ORC4, KCTD19, PRDM7, DAZAP1, CYB5R4, EPB41L4A, NKAP, CYP3A5, CARM1, SZT2,
ANKRD20A19P, DNAJC5, NCMAP, PPIAL4G, IZUMO2, ASB18, YBX1, DDHD1, KCNJ14, ZBTB8A, GSG1, FAAP24, ZNF785, TRIM28, FCRL5, DAPK2, HNRNPUL2-BSCL2, MBD5, IPO7, EFHC1, SLC71A3P, LMNB2, DVL1, XPNPEP3, DLEU1
